respiratory burst after phagocytosis
Macaca mulatta, Gene Ontology annotations

A phase of elevated metabolic activity, during which oxygen consumption increases, that occurs in neutrophils, monocytes, and macrophages shortly after phagocytosing material. An enhanced uptake of oxygen leads to the production, by an NADH dependent system, of hydrogen peroxide (H2O2), superoxide anions and hydroxyl radicals, which play a part in microbiocidal activity.

Identifier: GO:0045728
Synonyms: metabolic burst after phagocytosis; oxidative burst after phagocytosis
Parent terms: is a respiratory burst involved in defense response
Aspect: biological process
Evidence codes: IBA biological aspect of ancestor; IEA electronic annotation

Genes annotated directly (2):
- CYBC1 (cytochrome b-245 chaperone 1): involved in, IBA; IEA
- TREM2 (triggering receptor expressed on myeloid cells 2): involved in, IEA
